Organism: Mus musculus
Source: ChIP-Atlas target genes
Method: ChIP-seq peaks within 1 kb of the transcription start site, averaged over public experiments; at most 1,000 genes are listed

Genes ranked by mean peak score (1000):
Cdkn1a, Map3k6, Per1, Mt1, Plin4, Nfkbia, Lcn2, Doc2b, Asmt, Mt2, Syn2, Slc10a6, Zfp1, Trpm3, Fam117b, Oasl1, Sbf2, Cyp4f13, Egln2, Ttpa, Ciart, Ifitm2, Slc35a4, Apbb3, Eva1c,
Ifi35, Arhgef37, Chrdl2, Phyhd1, Smarcd2, Pafah2, Ip6k2, Vars1, D17H6S56E-5, Fam168a, Klf15, Bsdc1, Zfp788, Sspn, Sult1a1, Tmem135, Otulin, Eif4ebp1, Deptor, Lbp, Orm1, Pla2g12a, Fzd4, Tns2, Lao1,
Acnat2, Cyb561, Mapk14, Got1, Tedc2, Dpf2, Mocs1, Dlat, Serpine1, Scfd2, Drc8, Rab15, Fam13a, Sdsl, Slc26a8, Rpl27, Bkgd, Jmjd1c, Serpina3m, Fcna, Maff, Cyp4a10, Mideas, Zfp607b, Pde6h,
Lpo, Apobec3, Il6ra, Ifrd1, Txnip, Sgk1, Steap4, Tmem229b, Anxa4, Cmtm1, Trak1, A930018P22Rik, Osbpl1a, Gpt, Mrtfb, Sik1, Spred1, Tax1bp1, Aox1, Zmynd8, Cdc37l1, Shld1, Mat1a, Tmem87b, Gpat4,
Amy1, Pld1, Chd1l, Abhd15, Ell2, Ces1d, Znrf1, Pdss1, Mtmr2, Marveld1, 4930555G01Rik, As3mt, Usp38, Insl6, Setd2, Gm5458, Cyth1, Orm2, Gm5795, D830030K20Rik, Hjurp, A730008H23Rik, Gm10408, Itpr2, Fga,
Gm3488, Retreg1, Gm3012, Gm10413, Pparg, Ripk4, Ica1, Slc29a1, Ndrg2, Rabgef1, Dhodh, Serpina3n, Mup21, Cxcl1, Slc33a1, Xrcc1, Pla1a, Cnot6, Upp2, Gm3317, Brwd1, Foxj3, Frg2f1, Xdh, Serpina3k,
Hagh, Fahd1, Errfi1, Fubp3, Srsf5, Cmtm8, Jkamp, Gsta3, Med30, Pck1, L3hypdh, Myo1h, Tjp2, Ccl9, Snx10, Gabarapl1, Slc2a9, Gbp7, Tnk2, Lsm6, Coq10b, Ldha, Zfp91, Lpxn, Tmod3,
Calu, Hal, Zfp592, Ilrun, Fam107a, Haus6, Aldh6a1, Ppdpf, Nos1ap, St3gal2, Fxyd1, Pemt, Slc49a4, Eci2, Lin52, Ly6g2, Zfp623, Agmo, Psma6, Arsg, Tmem248, Zfand2b, Rrm2b, C3, Cobll1,
Smim10l1, Acot1, Sema6b, Chdh, Tlcd3b, Isg20, Apof, Sesn1, Tmem167b, Sec16b, Pex2, Rdh7, Pmm1, Pipox, Ifnar1, Atf6, Tbc1d8, Spty2d1, Ca5a, Ugt1a5, Mafk, Bhlhe40, Trim55, Idh1, S100a10,
Hp, Wipf2, Coro2a, Coro1b, Slc37a4, Cyp4a31, Leap2, S100a8, Cyp2d22, Cep57l1, Notch4, Tlr4, Slc38a7, Clic4, Zfand4, Ssbp3, Acadl, Nup153, Cyp4a32, E4f1, Mgst1, Tmcc3, Insig2, Vtn, Cish,
Atxn7l1, Erap1, Serpinf2, Tmem147, Rcan1, Btg3, Xylb, Bmf, Narf, Glt28d2, Gm11437, C1qc, Tchhl1, Dynlt2a2, Dynlt2a3, Lcat, Stat3, Trappc10, Slc16a14, Urad, Lims1, Stx19, Tas2r126, Cyrib, Dennd4a,
Ube2h, D5Ertd579e, Ap1ar, Pbld1, Tspyl2, Zfp13, Arhgap32, Aftph, Zfp36l2, Gaa, Zfp119b, Tpp2, N4bp2, Hgd, Nme1, Gm5797, Cacul1, Kmt2a, Vnn3, Hmgcl, Mob4, C1qtnf6, Smoc1, Nlrx1, Ttc39c,
Chic2, Acadm, Itga3, Cltc, Atp8b3, Cd302, Atosb, Mocs2, Arap1, Il18rap, Kmo, Il15ra, Cnot8, Agap1, Tcn2, Serpina3i, Ralbp1, Nfat5, Zfp292, Orm3, Kat6a, Echs1, Mcrip2, Gapvd1, Tcte3,
Tmem222, Skil, Gpd1, Cep120, Rnase10, Fetub, Slc6a13, Wdr81, Fam222a, Fmo2, Xrn1, Gin1, Gdi2, Chid1, Radil, Tekt4, Lpp, Usp19, N4bp2l2, Faap100, Dusp1, Dmxl2, Gcnt2, Sqor, Ndc1,
Gpr157, Ikbkg, Stap2, Prdm2, Gpbp1, Snx1, Ggnbp1, Lims2, Commd9, B3galnt2, Sfi1, Eapp, Tnrc6b, Nr2c2, Csn3, D630039A03Rik, Cdk5, Tlr3, Htra2, Iba57, Dpp9, Trib1, Ppip5k2, Col6a6, Rbfox2,
Ablim1, Prlr, Wfdc21, Msi2, Pilrb1, Cep350, Fam53b, Ermardl2, Oplah, Ermardl1, Psme2, Mal2, Cox20, Ank3, Csn1s2a, Ccng1, Cox18, Gbp6, Mterf2, Ap1g1, Atosa, Polg, Abhd14b, Tbcel, Camsap2,
Rnf31, Gtf3c6, Nsun6, Pkig, Rab17, Oxnad1, Dph3, Gys2, Hdac7, Mia2, Pdxk, Csnk1d, Acox2, Wnt5b, Cfap298, Shq1, Cyp2a22, Mtdh, Cntrl, Bbs12, Asgr1, Vps26c, Coq10a, Mrpl44, Akap7,
Gne, Plekha7, Atf3, Ahcyl1, Gchfr, Ddit4, Cfap300, Phf20, Crem, Htra1, Adck2, Rps29, Agfg2, Tef, Pkmyt1, Pdcd4, Pkn2, Tm4sf4, Irf2, Slc47a1, Rpl37a, Faf1, Cidea, Mrpl30, Mitd1,
Mtf2, Ermard, Cflar, Gorasp2, Ywhaz, Ttll13, Mapk6, Nrros, Dhrs7, Hacl1, Btd, Mrpl4, Pank3, Pear1, Ebag9, Rdh9, Cyp7a1, Lca5l, Zfp317, Prkag1, Mgst2, Tspan14, Slc38a6, Sgk2, Ccdc166,
Tpt1, Abca6, Cers2, Tmem106b, Il15, C9orf72, P3h2, Dop1a, A430005L14Rik, Amacr, Nrep, Wap, Sardh, Zfp740, Gm5431, Slc35f5, Ercc5, Nrtn, Csn2, Adamts14, Cfb, Ccdc107, Rffl, Nfe2l1, Acsl1,
Rptor, Cfap20, Sptlc2, Herpud1, Baz1b, Golga5, Atp6v0a4, Tor1aip2, Mmachc, Ccdc163, Setd4, Picalm, Gphn, Hpn, Mfsd8, Tcp11l2, Ubp1, Apon, Eif4ebp2, Yeats4, Cbs, Rbm47, Hsdl2, Chp1, Chordc1,
Tnfrsf11a, Tars1, Tor1aip1, Nfe2, Lars2, Lck, Atg10, Tiparp, Ddx24, Hspa8, Ikzf5, Acadsb, Rnf139, Nfe2l2, Them4, Bms1, Cavin2, Trappc9, Abhd11, Uqcc5, Cirbp, Lect2, Sh3glb1, Tmem52, Upb1,
S100a3, Prkag2, Sp1, Rnaseh2a, Nuf2, Rrn3, Knl1, Gck, Mvd, Zfp36l1, Mapk1, Rnf214, Ankle1, Plau, Usp53, Accs, Tmem219, Ppm1k, Wfdc3, Uroc1, Exd1, Gins4, Zfp62, H2-L, H2-D1,
Nfyc, Slx4ip, Tex14, Msra, Pdik1l, Hspa5, Cd14, Klhl33, Pnrc1, Aacs, Stat2, Ube2j2, Glrx3, Fbxo7, Rdm1, Sptan1, Ppp1r3b, Prickle1, Thap4, Atg4b, Mcur1, Hmgcs1, Zfat, Dpy19l4, Galnt11,
Larp4, Stx16, Zfp384, Rbck1, Ccar1, Arih1, Sorbs3, Gemin4, Dbil5, 1810055G02Rik, Sorbs2, Abi2, Hbs1l, Kyat3, Crp, Rnf38, H4c3, Apoh, Nudt7, Sat1, Lztfl1, Nqo2, Depp1, Tcea1, Nadk,
Gcnt1, Actr3, Mfge8, Gramd1b, Vps13b, Txndc16, Gpr137c, Rab5if, Psmb2, Slc26a1, Ddx20, Dcp1a, Mad2l1, Mindy2, Ep400, Ccni, Osbpl2, Ptpa, Crat, Wdr77, Atp5pb, Nde1, Tcim, Zbtb2, Nelfa,
Mbd1, Usp8, Itpr3, Zer1, 2010109A12Rik, Ngef, Usp15, Setx, Trim7, Chka, Esyt2, Uspl1, Tmed4, Arhgap24, Tnfaip3, Ltbr, Lpar6, 9430038I01Rik, Psme4, Sp2, Bcar3, Atxn7l3, Nr1d2, Cetn4, Lgi3,
Sec31a, Bnip3l, Arhgap28, Mtus1, Erc1, Bod1l, Hmgb1, Cd177, Fcrlb, Rras, Aaas, Per3, Cfh, Serpina1b, Sdhaf2, Cpsf7, Neu2, Atp6v1g1, Synpo, Kng2, Tmem41a, Gpatch8, Sde2, Zbtb44, Ranbp1,
Akap1, Clec12a, Atf7ip, Rbks, Babam2, Ankrd40, Wsb1, Trmt2a, Adk, Ifne, Gpn3, Fam216a, Nudt9, Hsd17b2, Wdr36, Ufl1, Ly6c1, Psen2, Usp14, Kifc5b, Morf4l1, Ifih1, Rorc, Ly6a, Nr6a1,
Mroh1, Fam227b, Dtwd1, Srd5a3, Ptp4a1, Wdr62, Pacsin2, Aebp2, Dusp23, Serpina11, Slc19a2, Oxct1, Acaa1a, Arfip1, Gpt2, Ncbp3, Gtf2ird2, Pcgf5, Psmd3, Dnajb4, Zfp473, Vrk3, H2-K1, Rbm25, Ciz1,
Lrrc61, Eef2k, Mrpl39, Man1b1, Acat1, Nr0b2, Nabp1, Tbc1d14, Utp3, Trmo, Sec24a, Cacybp, Cipc, Atg14, Mad2l2, Rwdd3, Slc1a4, Dock9, D8Ertd738e, Prdx6, Atxn2l, Lrp1, Adgrf4, Ube2f, Nrde2,
Eif4b, Trmt5, Casp8, Ttc14, Dnajc16, Ino80c, Tfrc, Slc75a1, Mak16, Rrp15, Slc37a1, Epg5, Fah, Abcc3, Ivd, Zfp784, H4c4, Slc13a1, Nampt, Nadk2, Opa1, Pex3, Adat2, Tcf4, Ces2a,
Zc3h18, Gmfb, Slco2b1, Slc25a3, Dglucy, Ptprj, Ehbp1, Pip4p1, Zpbp2, Ghr, Gtf2b, Abraxas2, Nolc1, Ist1, Plscr1, Hes1, Hddc2, Serp1, Eif2a, Nudt12, Abhd14a, Irak3, Nipal2, Zbtb40, Syt12,
Exoc6, Sdr42e1, Napepld, Selenop, Ndufa10, Acaa2, Pcbp2, Gtf2h1, Exoc6b, Dcaf12, Mettl25, Ccdc59, Pgap2, Pdcl, Pigr, Pcnp, Srsf7, Irgm2, Psmb10, Poc5, Mrpl41, Garin5a, Kifc1, Hps5, Cpsf1,
Ankrd22, Disc1, Gbe1, Fitm2, Ranbp2, Mfap1b, Pnisr, Isy1, Rmnd5a, Lig4, Uchl5, Fcho2, Zfp324, Cct8, Cd47, Ro60, Get4, Dars1, Asgr2, Slpi, Prpf40b, Nmi, Phaf1, Pdcd6, Cycs,
Ccnl1, Mgmt, Irf9, Rer1, Morn1, Imp3, Rcbtb1, Klhl24, Etl4, Slc44a1, Abhd13, Arl5b, Elmod2, Atp2b2, Hmgxb3, Dync1i2, Rbm34, Cpped1, Sumo2, Wdr53, Fbxo45, Pnpla7, Dpyd, Lnpep, Nipsnap2,
Slc35d1, Tbc1d13, Vta1, Ctso, Fbxo6, Ddost, Btbd8, Txnrd1, Tatdn2, Ndufv1, Itga1, Tpd52, Epn1, Cdiptos, Cdipt, Cebpb, Kxd1, Stt3b, Kmt2b, Mob3c, Usp2, Gpx1, Ahsg, Timd2, Snrpc,
Slc7a4, Pdk4, Spred2, Ccny, Dstn, Nfkbiz, Asph, Camk2n1, Abcd4, Cabyr, Sacm1l, Spart, Trim2, Gm12250, Serpina1c, Emc10, Fnbp4, Fbxl3, Tdrd7, Tti2, Cdk11b, Usp32, Ccser2, Gckr, Pde8a,
Wtap, Mtrex, Dhx29, AW549877, Zfp84, Il1r1, H4f16, Tomm22, Uba7, Apc, Etv6, Brpf1, Klf10, Hdlbp, Pnpla3, Gtf3c4, Ddx31, Slc25a47, Mettl23, Trp53rkb, Mpnd, Fez2, Med17, Fyb2, Ephx2,
Ppp4r3b, Homez, Ptprd, Tmem177, Ceacam20, Rapgef6, Amz2, Slc39a8, Tsnax, Mrpl1, Tank, Dnpep, Ptcd1, Mrpl45, Cpsf4, Tmbim6, A630076J17Rik, Phactr4, Rdh14, Tcf12, Ubac2, Ttc32, Ctnnb1, Adcy10, Sec24d

Factor: Nr3c1 (nuclear receptor subfamily 3, group C, member 1)
